Organism: Homo sapiens
Source: Harmonizome dataset Pathway Commons Protein-Protein Interactions
Set type: interacting protein
Association: protein-protein associations from low-throughput or high-throughput protein-protein interaction data
Measurement: association by data aggregation

Genes (35):
RNF213, TBC1D15, LRPPRC, EDC4, CYB5R1, UBC, ATXN10, ATP5PO, HADHB, NCAPD3, ATP5PB, CERS2, PIP4P1, RTN3, ATAD3B, FBXW11, HADHA, ICAM2, MSN, SLIRP, PTGES3, PRKDC, IPO9, CEP57, ATAD3A,
ATP5PD, ATP5F1D, CUL1, SKP1, CHP1, SCAMP3, ATP5PF, RTN4, ATP5F1B, APP

Gene set: GIMAP5
GTPase, IMAP family member 5. This gene encodes a protein belonging to the GTP-binding superfamily and to the immuno-associated nucleotide (IAN) subfamily of nucleotide-binding proteins. In humans, the IAN subfamily genes are located in a cluster at 7q36.1. This gene encodes an antiapoptotic protein that functions in T-cell survival. Polymorphisms in this gene are associated with systemic lupus erythematosus. Read-through transcription exists between this gene and the neighboring upstream GIMAP1 (GTPase, IMAP family member 1) gene. [provided by RefSeq, Dec 2010] (NCBI Entrez Gene Database, 55340)
Link: http://www.ncbi.nlm.nih.gov/gene/55340
